iron ion import across plasma membrane
Schizosaccharomyces pombe, Gene Ontology annotations

The directed movement of iron ions from outside of a cell, across the plasma membrane and into the cytosol.

Identifier: GO:0098711
Synonyms: iron ion import into cell
Parent terms: is a iron import into cell; is a iron ion transmembrane transport; is a inorganic cation import across plasma membrane
Child terms with annotated genes: reductive iron assimilation (2); heme import across plasma membrane (1)
Aspect: biological process
Evidence codes: IMP mutant phenotype; ISO sequence orthology

Genes annotated directly (1):
- fet4 (iron/zinc ion transporter): involved in, ISO

Shown not to apply (1):
- shu1 (protein Shu1): involved in, IMP PMID:25733668

Further genes annotated to more specific terms (3):
- fio1 (Fe transporter/Cu oxidase Fio1)
- fip1 (Fe permease Fip1)
- str3 (siderophore-Fe(3+) transporter Str3)
